Organism: Homo sapiens
Source: Enrichr library GO Biological Process 2026
Set type: genes annotated to a Gene Ontology biological process
Resource: http://www.geneontology.org/

Genes (9):
CCDC47, NCLN, NOMO1, NOMO2, NOMO3, RAB5IF, TMCO1, TMEM147, WDR83OS

Gene set: Multi-pass Transmembrane Protein Insertion Into ER Membrane (GO:0160063)
